Set: SNB19
Species: Homo sapiens
Database: Harmonizome dataset BioGPS Cell Line Gene Expression Profiles
Set type: cell line
Association: gene-cell line associations by differential expression of gene across cell lines
Measurement: gene expression by microarray

High expression (635):
TTC23 NRTN LYPD1 PTPRJ GPD2 DRD2 EDIL3 CNR1 CDH4 SLC1A3 WARS2 PSKH1 SOX21 PTPRR TSPAN15 AMPD1 SLC38A3 FBLN1 TKTL1 GFAP PCDHGA9 LRRFIP2 RCAN3 FGF12 NRP2
PTN FTO TGFA EYA4 RPGRIP1L EPHB3 BICD1 PLXNA3 MECP2 ATG4A NDP TKT BLTP2 SEC22B CD70 SLC12A4 NOTCH2 FAM3A MAP3K4 CHIC2 CUEDC1 TAB2 VLDLR UQCRC1 STRN4
STK17A ZNF358 BEST2 APBB2 ENO1 PPARD GPI CAST MAN1A2 POLR2B GLRB EHBP1 TPI1 GRIK4 CD58 PGK1 OPA3 CLOCK OBP2A PFKFB4 AKT2 EPHA3 POU3F2 MAP3K14 CDON
RUNX2 SMG9 PTHLH LIMK1 KIRREL1 MFAP3L ARHGEF4 RARB GASK1B SERPINA5 ADD2 AFF4 GCLM HS3ST3A1 HTR7 KBTBD2 BCAS2 SNX7 ITGB1BP1 PVR ATP1A1 ERI3 ITM2B USB1 GMEB1
MMUT G3BP2 AKTIP EFEMP1 GPC1 PIPOX CENPI UBA6 AGPS H2AZ2 PRKAR2A CDC42EP3 IGFBP2 PCYT1A CDH11 IRAK1 AGPAT5 ZBED1 AUTS2 UBE2H ITGB4 SEMA3A GCNT2 CA9 ST3GAL2
ROS1 SOX3 SLC18A2 PI15 SOX2 ANGPT2 DNM3 CADM4 UNC5C DRC9 CTNND2 PDZD2 PCDH17 CSF1 ANKRD1 PLXNB3 PDE1C PTPRB PPFIA4 PDGFD ACKR3 HOXD11 LOC220077 PRMT7 PDK3
CALM3 RTL8C GNB5 MFSD6 ACTN4 C1QL1 PALLD ARB2A DNAJB2 ZNF510 SLC9A3 NFE2 PKM LDOC1 ATG9A FLNA SGCE THBS1 RBFOX1 HTR3A N4BP1 BNIP3 UPK3A ATG5 SLC10A3
LIMCH1 PAICS IKBKG EPHX1 MOB1A VAV2 PRDX1 SLC9A6 PIP5K1C TPM3 IFNA16 FOSL2 STK11 TMEM45A RBL2 C1GALT1C1 GPM6A DAG1 GPC4 SYT11 SLC4A3 PRSS12 TLR4 NR2E1 ZNF576
C1QTNF1 RPRM ACTR8 DYNC1I1 TTLL7 CP DACT1 ADGRG2 TBXAS1 CHST1 NDRG4 COL14A1 JAKMIP2 MOXD1 TNFSF12 CACNA1F ADARB1 SLC16A1 PNKP CHD9 SPAG11A THY1 POPDC3 USO1 ITFG1
CSDE1 UTRN MAPKAP1 ACTL7B VPS35 FKRP ARPP19 RDX SRP72 CNGA1 TRIM2 GFRA1 HACD2 MYH7 CMC4 MTMR1 WWC2 GADD45B PLPP1 KRT81 P2RX2 QTMAN C19orf73 SLIT2 LAMP2
SHCBP1 MAP3K2 BRCC3 PLA2G2E ENC1 TMLHE AOPEP IGFBP7 SNCB EPB41L4A ULBP2 TGFB2 GPR39 TENM4 RASSF4 SCRG1 AR AGPAT4 INCENP MLC1 STAC COL11A1 FABP7 CHRNA5 EPB41L5
LSAMP LINC01565 EGLN3 MANF PLXND1 ZDHHC8BP SPP2 ANKFY1 KDR LAMB2 NEDD9 DIPK1A PPP3R1 PELI2 MALT1 PPAT FLJ13224 FZR1 LRP8 SLC6A7 MAPRE3 SAP30 SCAMP4 NRAS CX3CL1
COL5A1 IL22 THRAP3 KLF15 CHPF2 GPR132 FOXN3 UBXN4 PPP1CB CLN6 TFAP2C BAIAP3 ITGB8 LINC01587 ZBTB20 ACTG1 SLCO3A1 GPR173 ARL4A RAPGEFL1 POU4F3 PHKB NGB NDUFA13 PREP
POU3F4 ERCC8 ABCB6 RBMS3 BRD7 SLC6A6 CELSR2 CLEC7A SLC16A2 PRR5L SALL1 MCC RIPOR2 COL21A1 EYA2 DPYSL4 OR7E14P PDLIM3 PPP2R3B SLC26A6 MBTPS2 CCT8L2 PPARGC1A KIFC3 MAP2K1
ARSF FEZ2 DACH1 ABCC3 GDI1 LMCD1 TBC1D9B KCNE4 VEZF1 PDLIM4 ADAM19 MLLT1 MACROH2A1 SENP5 CCNJL PRDM5 FLT3 PPP1R13L NECTIN2 A4GALT PPP5C P4HA1 IFNA10 GNA11 GPR32
PMEPA1 DPYD PGR QKI ACTB ARL2BP PMP22 CHN1 CA5BP1 EPHA2 ADORA2B TULP1 TBC1D1 SORT1 SEPTIN2 CUL4B SGCB BCAP31 UNC119 MARCKS OCRL EMC1 CYLD G6PD DBP
TRNAU1AP UBAP1 LRCH1 CTSW PHF2 ZNF264 MFN2 AHDC1 ID3 DNAJA2 ANKRD17 FNDC4 SORBS2 FOXG1 PPP2R2B TOM1L2 NT5DC3 MMP7 TRMT2B GCNT1 ADGRB2 SDS TEX28 GPR161 RHOA
CCSER2 OSBPL10 DEPP1 POFUT2 KHDRBS3 DNAH17 GLIPR1 LMO4 PLOD1 NF2 TTC19 SNX3 RRAGB GFI1B KCNJ16 PLK4 IDH3A CLIP4 CES1P1 CCKBR DRC3 PLCE1 SRI GNB1 S100A6
COL17A1 FAM30A TMEM259 BHLHE40 FGF3 ATP6AP1 CLEC2B RCAN1 RRAGA ERCC1 TNFSF8 AP2B1 CLPTM1 ADAM15 URGCP TPMT CD247 IFNA17 ZDHHC4 TRPS1 NT5DC2 MIER2 H3C3 TRIM17 IFNA4
TECR EXT2 PRMT2 ALDOA BTBD3 KDELR1 FBXW11 TMEM151B CD14 BCAM CDK6 CDKN2D VSNL1 JHY PORCN STC1 RASGRP3 SEMA6D MAP2 ZBTB18 HCRTR2 PARP11 GPR157 AHCYL2 HOXB13
SSR3 CDC42 IGSF3 BAP1 ELK4 SOCS7 FZD8 LOC441601 SPANXC GARRE1 CD180 SH2D3C DCK GPM6B NMU ANXA2 NCAPG2 ELOVL5 S100A2 SSR4 KCTD12 ZER1 RUSC1 SPTA1 PTPRK
ZFYVE9 AANAT MC3R MAP1B RTL8A SEMA4F SIKE1 INHA IDS KCNJ10 KRABD4 TLN2 RB1 GALNT10 POMT1 GPX5 CD44 ADRA1D SLC6A8 LTB4R2 VBP1 TAS2R13 ART4 ORC6 VPS4A
SSX2IP GBE1 NLGN4X POLR2E MAPK7 PGAM1 ZNF426 MEGF6 YWHAQ NTN1 PSD3 KIR2DS3 SH3BP2 IL22RA1 LPL KHK KATNBL1 TGFB3 PCDHGA3 PLEKHB1 PSD4 CCNA1 PTPRZ1 KLHL18 ZNF550
TNFSF10 LINC00312 DCBLD2 BCAT2 CHST7 TNFAIP2 DMWD PTPN12 ARPC4 SEZ6L PLVAP AMOT NUCB1 DPF1 BAD GPR21 NR1H2 TRAIP FMO2 TBC1D22B CPNE6 NSD2 SLC22A17 EXOC1 FGF17
GRSF1 KLHL2 UBE2A SIRT2 GPX1 EOLA2 SERTAD3 TEX264 UBE2S DNASE1L2 NCOA1 DCSTAMP DHCR24 CHST3 H4C1 NCKIPSD MAP4K2 PIAS4 HK1 SYNM EOLA1 SNN EGFL6 FAM131A SEMA3C
DMPK NACC2 ISLR TLCD3A FPR3 BICD2 SIAH1 HYAL2 NFIB DUSP7

Low expression (1721):
OCA2, CYSLTR2, ESRP1, IL2RB, NOS1AP, MVD, INHBC, PLEKHG3, HTR1D, ITM2A, IL16, ZNF629, CDC42EP2, SLC4A4, ZNF324B, CD80, GML, H2BC15, H2AC17, WDR25, DDO, UPK3B, IPO4, LDHA, ALDOC,
ADRB3, DIPK2B, ROBO3, KLK12, FAF1, MASP1, PTPRCAP, GALT, TAC3, ESRRG, BCL7A, NARS1, ITGB1BP2, MBD1, SLC25A22, CCKAR, LRRK1, PEX5, BHMT2, LCN2, FUT3, GSTZ1, MIF, TFIP11, RPL17,
SLC67A1-AS, ARAP2, GTPBP4, FRAT1, PVT1, ZFYVE26, JRKL, LIN28A, IFIT2, ATP1B2, TIMM10B, ZNF7, ZNF24, CARD8, P2RX1, UPK2, TRAP1, NIPAL2, GNLY, GTPBP3, PCBP3, PZP, ADCY1, DCLRE1C, HOXB9,
OVOL1, ZNF623, PPARG, EYA1, ADGRL3, SIRT6, SLCO1B3, HIC2, LRRN3, TRMO, PSG4, OR10H3, H2AC8, SIPA1, DLX4, CATSPERZ, TMEM204, XAF1, NGDN, CSF2, RWDD2B, PRB4, PCBP2, PYHIN1, RRH,
MRPL28, LETMD1, CNDP2, TMEM176A, GRIN2C, CDX2, VGLL1, ZG16, LOC100506469, PSG7, CD8B, SCYL3, JRK, GPR50, PIGV, ST3GAL5, ONECUT2, NEK11, LRRC15, HBZ, CES3, MYOD1, IVL, IL21R, C8A,
DNAI4, TNK1, KIR2DL5A, CNNM1, USPL1, MTG1, CFH, CASP3, CELSR3, HSF2BP, ADAM8, IFT22, MCTP2, PRR34, ADH1C, MTHFSD, S100A12, PTGDS, PTPRC, TTC21B, HPX, APOL5, FRMD8, ZNF33B, ADPRH,
SLC17A7, PCDHB17P, MRPS18C, CDKN2C, ATP9B, DNMT3B, POLR3B, SHPK, C11orf21, NF1, SMPD3, MNX1, PNLIPRP2, SS18, LLGL1, RPS13, NALF1, KLK8, GP1BA, CRYGC, SPATA2L, ACAD10, GRM7, TTC9, RANBP17,
BBC3, PADI2, BPIFA1, SYN3, RPS27A, CFHR2, SSTR4, MAPK8IP2, EDNRA, LMBR1L, TXNL1, PLEKHA2, CNKSR2, SORCS3, IL36G, KCNA6, CLDN17, APOC1, INPP4B, KATNIP, FMO4, TXLNGY, HSPBAP1, XIST, MIA2,
HBD, MYO1F, IL27RA, NAGPA, PDCD4, BRSK2, NR4A3, CIDEB, STXBP5L, BTNL8, PRB1, NEU3, GRIK5, SLC9A8, GSTA1, TRIM3, ASB13, RIOK2, LDAF1, CFAP298, SNAP25, KRT76, KCNJ15, CDKL1, DAXX,
MINDY3, OR2J2, LOC100507397, SAG, PIK3C3, AHR, SERPING1, TRAV8-3, H2BC12, RECQL5, ECE2, PAQR5, RDH8, GLYAT, IFIT3, CXCR1, SPX, RLN2, THNSL1, CABYR, LAIR2, CCDC33, PARVB, FOXL1, SLC9A5,
CRYBB1, PDE11A, DECR2, ZNF248, SIX2, CYP1A2, LPAR2, PITPNC1, PRR13, HNF4A, AFF3, DNAAF11, TRAPPC8, TSPOAP1, NCR2, THBD, NPHS2, CER1, LRRC8B, FGFBP1, MTSS1, ICA1, WARS1, HPS4, IFT88,
WWP1, ATP1A2, RPL7, MRPS35, SCG5, CEP162, SLITRK5, IGKC, KIF1A, H2BC8, EIF6, CASR, RGS5, H3C10, PTGER2, KMO, MERTK, PIP, ARHGEF16, SOCS1, RPS6KA6, KCNMB1, MCTP1, GSTT4, RRN3P1,
DNAAF1, RPH3AL, OSGIN1, ELAVL2, PRODH, MARS1, GART, RNF31, GDF3, TDRKH, CARD9, L3MBTL1, NTM, SLC24A1, SPACA9, ACVR1B, NOP2, CD1E, DNAJB14, IRAG2, OR2F2, SIM2, DRC4, WDR12, COPS5,
PTGDR, SUPT3H, HLA-DPB1, TFF1, CDC123, SLC2A9, IL12B, ARID4A, RPP38, ATP8A1, RGR, SPSB1, IRX4, DRP2, GRM6, DUOX1, RREB1, TBL1Y, CCN4, RAP1GAP2, ZNF783, SPAG4, GABRD, KHDC1L, GPR37,
OAZ3, XDH, KRT75, SYK, ZNF668, ACVR2A, SLC36A1, FBXO41, RRP7A, SLC6A15, CLDN3, SST, C6orf15, ABCB1, RRP12, CD2BP2, TGS1, DOP1B, NR2C1, RPS26, AVPI1, TLR3, LILRB4, NPHS1, DSCR4,
PDE4D, POMT2, IFT38, MOGAT2, MGMT, HSPB7, CAMKK2, LRRC75B, LAIR1, SLC29A3, SETD1B, CYBB, EVI2B, SETDB1, IRF7, SHARPIN, CD1B, MACO1, TAOK1, GAR1, HGFAC, C1QTNF3, FLJ42627, SLC67A2, PRR14L,
PRR14, RAD51B, KIF16B, IL2RG, CCDC51, EBAG9, CRB1, ASB8, CREB3L1, PSG5, TMEM260, FAABTP, EFNA5, ZNF493, PRPF18, MYG1, TMEM144, SULF1, ALKBH1, EIF3D, SLC34A1, TEX10, PCNX2, TNFRSF8, RNASE2,
BARX2, DIAPH2-AS1, MKRN3, RPL41, TNFRSF9, AP1AR, CACNA2D3, CNTNAP1, RAB40A, DIABLO, GAN, NBN, AZGP1P1, KCNIP2, MROH7, CALB2, ICAM2, RPL6, METTL13, ZNF839, GDF5, HSPA1L, CACNB4, KCNS1, DDX60,
PAGE1, KANSL1L, VPS11, TEDAR, MPPED1, CCDC70, UBXN8, GK2, MDFI, FCGR2A, NPIPB3, URB1, WDR43, TFAP4, THNSL2, ABCG2, CTR9, NKX3-2, ARL2, CRYM, PRO2964, EMG1, CHRND, ADCY8, MAPKAPK5-AS1,
IMPACT, EBLN2, ARTN, PDE5A, PRKAG1, ARG1, CCR9, AOX1, CLXN, GRM3, DGCR11, SLC68A1, BAG4, PRSS2, HNF1B, SLC2A11, RPL26L1, AZU1, IRS4, LIME1, PECAM1, TRIM13, MCPH1, LOC100505650, POLL,
NYX, RORC, PPP1R17, GRB7, SPRR2B, NAP1L2, MRPS28, ERBB3, RIOK3, HLX, BMP8A, DDX47, INTS14, LOC389906, KIAA0408, APOL3, DDX1, CAMKMT, IL5RA, AHSP, GH1, TMEM35A, RET, TMEM254, ENTPD3,
NAAA, IGHV5-78, RAB11FIP3, PRMT5, ESYT1, LACTB2, RPGRIP1, PCDHGB6, TIMM50, CHAD, RIPPLY3, EGR2, SPRR1A, ABI1, GEMIN8, PRELID3A, APEX1, USP15, LAMC2, ENOSF1, CCL11, COL11A2, CR1, MPZ, AQP1,
TRIM38, AIPL1, RAB3IL1, KRTAP9-9, KRT14, SOX10, ALLC, NVL, TNFRSF25, CST7, B3GNT4, NOX4, NACA4P, LINC01558, INTS13, PIK3IP1, TEP1, MYOZ1, XPOT, PLAG1, MMP16, LILRA5, CD4, MFAP4, TENM1,
VENTXP1, GBA3, RPS28, NXF3, SPATA7, MYOT, AIRE, TSPAN12, KIAA1614, IDI2-AS1, DUSP13B, FGF9, SNED1, SNX29P2, VPS33A, AP1M2, FAM107A, GNG13, HLCS, CD40, GPR6, PNPLA4, CDH17, BRF2, PIAS2,
CEP290, RRS1, DCAKD, GREM2, POM121L9P, CDH18, HPSE2, TLR5, CDH12, CEACAM4, BAGE, GUSBP3, HOXD13, SELENOP, NSD1, RGS11, SUSD4, MED7, ARK2N, NBL1, FGF7, PSMG2, MYO15A, TSFM, MS4A12,
VPS4B, TLR2, KAT8, SERPINB2, SNCG, STRAP, RCE1, KAT2A, PIEZO2, PTH1R, SERPINB3, GPR27, SCN1A, RND2, SEZ6L2, SYNDIG1, KCNK5, CDK5RAP1, COA7, PRDM9, CCT8, ACTR5, CCL19, RPL3, ADGRE3,
SMAD2, MAB21L4, TARBP2, KARS1, HCN4, ADAMTS3, LGALS9, SH3TC2, KCNG1, KCNJ9, MPL, GRM8, KCNA4, HOXC11, DDIT3, KLK7, PLEKHA5, WNT1, RPS5, SLC19A3, TSPYL5, RAPSN, USP6NL, NPRL3, BAAT,
SH2D3A, ICAM1, KLHL4, LINC00260, CACNB1, DIS3, SULT4A1, P2RX5, UNC93A, DGKA, HCRTR1, ZFP64, MRPS18B, TRMT13, ZNF329, GATB, THOC5, PLAGL2, WBP4, DZANK1, DNMT3L, CSDC2, ZNF780B, ARHGEF28, DCAF4,
FGD2, PLPP3, MEAF6, ANKRD7, SMARCD1, CALHM2, PRDM13, ARFIP2, MTHFS, RPS23, HGD, METTL16, GABRR1, FOXJ2, CIITA, DENND3, MAOA, EIF3F, LDB1, PES1, AGT, TRIM68, HGC6.3, HRK, C3orf52,
GNPDA1, PDPN, TBC1D22A, LY6D, CLCN7, NLRP1, ZFHX2, STEAP1, PAPPA2, ATG14, PDCD11, PDLIM1, POU2F3, CCL8, PDE8B, POLR3E, MAN1C1, NEB, PHKG1, TAGLN3, NABP1, FAM50B, LPAL2, MUC6, GPR63,
FSCN2, RPL37, CSTF2, OAS2, RARRES1, TUBA4B, KCNQ3, NOVA1, PRKCQ, CSF3, ZNF236, MICB, PRPH, PABPC3, SIGLEC1, RASSF8, AGTR1, FAM182B, CUL2, HROB, BTBD8, IFI30, ATP5MJ, TRIM48, KIAA1549L,
COL3A1, L1TD1, TOM1, SLC22A1, SLC8B1, PCDH7, KLHL29, DYRK3, LRCH4, IL7, BBS1, RIOX1, DDX21, PTPN18, APIP, DLG3, ZNF764, IL11RA, FOXD3, KRT33B, ZSCAN32, H3C12, EAF2, RPGR, NUMB,
PROSER1, AIM2, KCNH1, PCSK6, PAX9, SHFL, C4BPA, PTPN2, HLA-DOB, HTR6, SUV39H2, TAS2R10, RNF138, CTRC, SMPD2, HSPB6, BTN3A1, ABCG1, TSSK1B, KIR2DS2, FLVCR2, EIF2S2, ENTREP2, SNU13, SIGMAR1,
NFATC2IP, NNAT, CTNS, LINC00339, LRP5L, PAX3, GNG3, TAF1D, FOXN2, PLA2G2F, JCAD, CUBN, PYCR1, KALRN, PRAMEF11, COQ8B, TOB2, CARS1, ANGEL1, TSGA10, TCEAL2, SFRP5, CDH10, NPM3, HECW1,
IL1RAPL1, NEUROD4, ATP2A3, EXOSC4, SULT1C2, BTN3A3, VSIG10, CA1, HPS1, ANAPC13, MYCNOS, ICOSLG, TMEM231, KRI1, SF3A1, TDP1, HSD11B1, STX17, BTBD18, NPY4R, PRSS8, PTPN13, MCOLN3, BAIAP2, RPS3,
NIPSNAP3B, METTL3, IL36A, CRIP1, CYP2C19, GAREM1, NOX5, GALNT1, EIF3E, RXYLT1, UBR5, ZNF74, ADAMTSL4, LILRB3, NUDT13, IQCB1, H4C8, FLCN, SGF29, CXCL10, AMACR, ATF4, RPLP2, METTL2B, KDSR,
CELSR1, CHRNA2, PSME1, NEFH, ADGRB1, CLIC2, BBS4, FOXD1, GPC5, ADAMDEC1, PTGIS, SLC17A9, ERN2, ROR2, CD5, MTHFR, OR2H1, SCTR, SSPN, PTENP1, TEX14, IQGAP2, PSG3, RARG, DLEU2,
NPVF, H2BC4, CNOT2, HERC2P3, ELOB, CYRIA, DHTKD1, ZNF219, ZBTB3, ACP3, KCNN2, CDKL3, CYP4A11, TRAFD1, CSAD, GRK3, PHYH, CHKA, MAGEA8, GPR88, TMEM140, DTX4, RAD51D, SPIN2A, SPRR3,
LTB4R, CCNG1, IFNA8, RBMY2FP, BCL2, CD83, IKZF1, METTL22, TRMT9B, CYP2B6, DCTN2, FN3K, LIPT1, MTMR14, MYO7B, PRDM4, SKI, YBX2, SAGE1, SIRT4, SLC24A3, AQR, RBFA, IL4R, FOXD2,
NR6A1, NAP1L3, PGAP2, ABCA5, CYP2C18, SSX3, TACR3, GRAP2, MLLT10, KDM4A, VAV1, PTPN3, RNASE3, ACADS, ADIPOQ, NAB2, HLA-DMB, PERP, SLC6A5, SFTPD, LOC644450, LYPLA2, PCDHGA8, BCL11B, CROCC,
CD68, DDN, MYBPC1, IFNW1, UTP18, SEMG2, SLA, PROM1, HYMAI, FAM110D, TNNI3, DOK5, SIDT1, ATP2C2, TMEM156, ERC2, KCNQ4, HLA-DRB6, DNASE1L3, PDHA2, ACKR5, ARID3A, C8orf44, BSN, IGKV1D-8,
MAML3, AP4S1, LAMP5, CMA1, NYNRIN, ZNF442, ADCY2, HIVEP1, CALB1, SNX29, SIM1, ZNF589, MAPT, VTN, DTNA, H1-1, SLC16A6, LOC257152, ZEB2, BACH1, KIAA0894, RUVBL1, PGF, TLX2, GABRA4,
IQCK, KCNE2, PHACTR1, AMBN, C11orf58, JPH3, OR2F1, CCS, RHO, TGM4, ADAM22, RRN3, SPRYD7, ATP5MC2, CCDC102B, DHRS9, CD40LG, ZNF506, KRT35, EHHADH, SEPHS2, OLFML3, ALDH2, ATP5F1A, GRB14,
SBNO1, SCUBE2, PMCH, OGFOD2, GPR52, SHOX, PRDM12, LOC283683, CSPP1, KIN, TRIAP1, GIP, ISCU, ABCA6, GNA14, CBFA2T3, TMEM186, NUBP1, CYP26B1, ATXN3, HSPA6, DDX54, TAAR2, UQCRB, EPS8L3,
PLEKHA8P1, DYNC2LI1, LRP2, DRD1, MX1, ETV2, SP2, SIT1, DNPH1, PNLIP, SLC12A7, VPS50, POLR2G, TTI1, AGAP2, DRG1, BAHCC1, GSTM5, RPAP1, KLF8, FRMPD4, PLAC4, SELL, SFTPA2, TTN,
GNAL, NCR1, CD163, CEACAM21, KRT6A, MT1M, PARN, SPATA6L, ZNF215, SLC24A2, PRRG1, ZCWPW1, FNDC11, MIEF1, N4BP2L2, NAT2, KRR1, SIRPG, KLK5, DNAJA3, PCDH12, DDX6, SOX11, VEZT, ZNF688,
GGA1, WDR59, EIF2B1, PRRG4, HNF1A, TRPM6, JMJD1C, CPLANE1, ERCC5, CDK18, REC8, PLXNC1, TRAPPC2L, MGAT4A, CBLB, ADCYAP1, NOX3, DPF2, MINAR1, TRAF3IP3, XKR8, DAZL, COPG2IT1, KRT12, APOBEC3B,
AIMP1, MAX, CDH9, SCAF4, LRRC37BP1, ITIH1, C11ORF48, GIN1, TEX11, TNR, EXD2, CEP170B, KCNA1, ANAPC1, MAGEA10, HEATR1, PEX16, MSMB, ATAD2B, OAS3, NOP14-AS1, NELFA, PKNOX1, GSS, ZFAND1,
CFB, CHORDC1, SPTBN2, NETO2, PSTPIP2, ESRRA, ME1, MYRIP, ZC2HC1C, ATP7B, CTSG, METTL17, TMPRSS15, RSL24D1, ZNF254, IL36RN, NPPB, MEOX2, CD1C, ST8SIA1, SCAND2P, PNPO, ZNF711, HAND1, BANP,
STYK1, WDR33, RAVER2, SNW1, COMMD4, LILRA1, MED6, APOC2, LRP1, BCO1, ATP10A, PATZ1, OTOR, ZMYM5, ARPP21, ATXN7L3B, PWP1, ELF5, SYNJ2BP, MDM2, C1orf56, COL8A2, PTPRS, AQP6, KLRD1,
CSTB, TSPAN7, RNF186, PISD, RPS14P3, PP14571, HMGCS2, ZC2HC1A, AQP5, ENPEP, DOC2A, BPY2, NPC1, IFT27, NAT8, KRT38, NRIP2, BRAF, EFCC1, FRK, LUM, TMPRSS11D, DHX57, TTTY2, GARNL3,
PRSS53, NFATC4, RNMT, POGLUT1, SLC25A3, LRRC23, TRABD, IL6R, DPEP3, KRTAP2-4, HMX1, FCN2, EXOC6B, DLG2, USP12, MTCL2, SLC39A6, GHR, LOC100130331, ATF7IP2, ZNF492, SAMHD1, TESPA1, GTF2A1, DPYS,
PLXDC1, SNAP91, ATP8A2, NCF1C, MYOZ3, FAM216A, GNL3L, ZSCAN12, IQSEC2, ZNF771, PABPC1, MTRF1, LOC100131510, NXPE4, PIWIL1, CACNA1E, H2BC5, CFTR, CPPED1, MAP2K5, GDAP1, PTGS2, VAX2, HSD17B11, SND1-IT1,
KANSL2, UPB1, HOXD3, CRHR2, MAPK11, FABP5, KNG1, IL3RA, FAM117A, RPL3L, SLC12A1, DYM, PPIEL, NPY5R, PYCR3, CACNG5, GPLD1, KIR3DL3, ZBTB39, SRPK3, PPOX, DOCK2, TPPP, MNDA, SRD5A1,
NPR2, DNAJC28, CCDC68, MPPE1, PKNOX2, CALCA, CACNA1S, CDY1, TLX3, ADGRF5, AARSD1, NUP214, CBX8, DDI2, TBC1D30, RPUSD2, CDC37, TAT, ARID3B, CASP5, RSF1, FLNC, TECPR2, LSG1, FGG,
DGKI, DLG4, UGT2B28, PELP1, H2AC11, STXBP2, PFKFB2, YEATS4, ZNF639, CRLF2, MTIF2, METTL1, ZNF132, VIP, CRACDL, FKBP10, SVEP1, ADGRL4, SHANK2, ANKRD55, NAG18, GUCY2C, SEC31B, BLZF1, SCN10A,
CXCR6, NMRK2, TPTE, CIRSR, CCK, CSN2, ZNF467, ALDOAP2, CA8, NOP53, VENTX, PCDHB12, GSG1, THPO, HTR2B, PIP4K2A, CHKB, PRKCZ, ZNF804A, CA7, ACTMAP, RIMS1, CSRNP3, ABI3BP, SIX3,
NRXN3, ALOX12, KRT20, DBH, TPK1, AGO4, BRS3, LMOD1, TYW1, TM6SF1, FLT3LG, RMDN1, HABP4, TSPAN8, OMG, RPL23AP7, LUZP1, MOG, S100A9, SNORA21, RPH3A, PAIP2B, ZC3H13, PDE6B, OR7E24,
PKP3, CSRNP2, OPLAH, FCF1, USH1C, ABHD4, PTPRD, TRIM62, NLGN4Y, KLF1, EP400, TRPM1, COXFA4L2, C1orf35, OLFM1, RNF17, DLX2, LINC00597, BRMS1, PAFAH2, PKD1L1-AS1, LAT2, PRMT8, ARHGAP6, COX10,
CRISP2, PCDH11X, FBRS, LINS1, YARS2, MORC1, PRM2, LY6E, RGN, ATIC, LBX1, TNFSF15, MLN, PFDN5, STAG3, SGK2, APBB1IP, LRP4, RAB25, TXNL4A, TNFRSF11B, GJA8, PIGN, MRPL49, IAPP,
CPB1, ANKRD40, ACE2, NR5A2, KRT34, HBE1, FOXH1, RBPJL, SLC39A4, IL21, CREG1, INHBA, DMC1, SERPINI1, CACNA1D, CD226, EBNA1BP2, PIK3C2G, SERPINI2, NOP16, STAB2, TIGD6, ANKRD36BP2, ADNP2, TSC1,
H4C5, ASGR2, MIR9-1HG, PILRA, SOAT2, RPS27, NDUFAF5, OTULINL, ZC3H3, VIL1, YTHDF3, PAPOLG, PTK6, MGAM, EFNA2, LOC57399, PDE7B, FUT6, ZNF274, ZBTB25, IGFBP1, RPL36AL, GTPBP8, NGFR, H4C7,
ALDH1A1, SLC5A12, FUT1, RASA3, KIR2DL1, AIMP2, CCDC91, DELEC1, CHRNB2, NUFIP1, LPAR1, NEUROD6, PKDREJ, TMEM258, KPLCE, PENK, SCNM1, PIK3CG, MTMR8, PCSK1, ADAM7, ZNF286A, XPNPEP2, NUBPL, NIN,
RGS12, IQCE, LRP6, H2BC14, EPCIP, C3AR1, HLA-DPA1, BCS1L, DDX27, SETD6, H2BC6, SYT12, FERMT1, PAK1IP1, IFITM2, SHISAL1, OR3A1, CD37, PTPRN2, HLA-DOA, ZNF267, CARD14, PGAP4, LIMK2, LOC100287387,
ZCCHC8, CSH1, FOXJ1, ACACB, CUX2, NR0B1, FOXE1, CLCA4, SLIT1, ZFPM2, MYF5, PCCA, GGTLC2, DDX24, MAGEC3, FABP2, NUP62CL, NEIL1, BMP8B, NECTIN1, DDX25, PDYN, SEMA5A, NEUROG1, PMS2P4,
CNPY2, SLCO1C1, GTF2E1, ZNF322P1, MRPL9, DCX, CTSE, CLSTN2, LYPLA2P1, RAD9A, FGFR1, AP3B2, STMN3, MAP2K3, CBLN1, BRINP3, RHD, CYLC1, SERPINB13, PDCD6, HIF3A, VGF, XYLT1, POLR3F, S100G,
SCARF1, TMEM267, RCVRN, FKBP11, POLR1B, PRELID3B, RALGPS2, CPEB3, KNL1, CDKN1C, DYRK2, PSG1, ZNF35, NTS, VGLL3, MUSK, MRPS31, DNAJC15, RRP1B, ODAM, CAPN5, SPIDR, RGS1, ATP5F1C, DCN,
FOXA2, ANKHD1, TAB1, PSME2, PTPN22, MZF1, CORT, CSF2RA, SLC16A7, LILRP2, RFWD3, PRDM16, LDHC, GYPC, FAM13C, SLC14A1, KLHL28, HESX1, IGF1, SYT17, BLNK, NPR1, THUMPD1, SMR3B, BNC1,
NAIP, EREG, FGB, DLEC1, WHR1, SLCO2B1, ZNF204P, HAPLN1, GCNT4, GALNT3, CDKL5, LMO2, HTR1E, RTN2, UBE2L6, SMR3A, PYY, B9D1, GRIN2B, ZDHHC11, OGN
